endoplasmic reticulum-endosome membrane contact site
Drosophila melanogaster, Gene Ontology annotations

A contact site between the endoplasmic reticulum membrane and the endosome membrane.

Identifier: GO:0140284
Synonyms: ER-endosome membrane contact site
Parent terms: is a endoplasmic reticulum-endolysosomal membrane contact site
Aspect: cellular component
Evidence codes: IBA biological aspect of ancestor

Genes annotated directly (3):
- CG32407 (uncharacterized protein): is active in, IBA
- CG33523 (uncharacterized protein): is active in, IBA
- Start1 (Start1): is active in, IBA
